lipid import into cell
Homo sapiens, Gene Ontology annotations

The directed movement of a lipid from outside of a cell into a cell. This may occur via transport across the plasma membrane or via endocytosis.

Identifier: GO:0140354
Parent terms: is a lipid transport
Child terms with annotated genes: long-chain fatty acid import into cell (11)
Aspect: biological process
Evidence codes: IEA electronic annotation; ISS sequence or structural similarity

Genes annotated directly (1):
- PLPPR4 (phospholipid phosphatase related 4): involved in, ISS; IEA

Further genes annotated to more specific terms (11):
- ACSL1 (acyl-CoA synthetase long chain family member 1)
- ACSL3 (acyl-CoA synthetase long chain family member 3)
- CD36 (CD36 molecule (CD36 blood group))
- RPS6KB1 (ribosomal protein S6 kinase B1)
- SLC27A1 (solute carrier family 27 member 1)
- SLC27A2 (solute carrier family 27 member 2)
- SLC27A4 (solute carrier family 27 member 4)
- SLC27A5 (solute carrier family 27 member 5)
- SLC27A6 (solute carrier family 27 member 6)
- SLC2A1 (solute carrier family 2 member 1)
- SPX (spexin hormone)
